# TEAD4 (TEA domain transcription factor 4)

Organism: Homo sapiens
Source: ChEA3 tissue library, brain
Content: genes co-expressed with the factor in samples of this tissue

Co-expressed genes (300):
RP4-800O15.3, RP11-108M12.2, HMGA1, PTBP1, EIF4A1, PFN1, RP1-66H9.1, RPS2, RPS17, YBX1, LMNB2, SERBP1, EIF5A, RPL35, RANBP1, FBL, PPP1R14B, RPL10A, BTF3, RPL14, IGF2BP1, HNRNPAB, RPL28, RPS23, TYMS,
DEK, RPSA, STAB1, RPS13, RPL17, RCC1, RPS16, LSM4, C4orf51, RPLP2, CDT1, RPL36, RPLP0, ANP32B, NME2, RPL19, HNRNPM, PABPC1, RPL27, RPL8, RPL11, SLC1A5, SNRPB, RPS20, FAU,
RPL12, LMNB1, MIF, RPL30, RALY, RPL22, CTB-63M22.1, PABPC4, NUCLEOLIN, RPL4, DUT, RPL35A, HNRNPD, RP1-34B20.19, MDK, PTMA, RRM2, TCF3, SRM, PCBP1, AHCY, RCC2, RPS25, RPS21, PDAP1,
C1QBP, ID3, MCM4, UBA52, RPS10, RPL32, TKT, PHB2, RPL41, SNRPF, RPL7A, MYBL2, SNRPA, SAE1, TUBB6, HMGN1, RPS26, PCNA, ALYREF, SURF4, EEF1B2, PSMA7, EIF5AL1, RPS8, FAM110A,
PA2G4, SIGMAR1, LOC102724594, PDIA4, MANF, RPL38, NDUFAF8, POLR2L, MYO1C, RPS15, RPL13, RPL26, PTGDR2, TPM4, SNRPD1, RAN, DNMT1, RPS5, SZRD1, RPL18, CCT6A, RP11-36C20.1, H2AC18, RPL23A, TMA7,
ADISSP, RPS7, GLRX5, TMEM220, TRIM71, AC010970.2, ZNF90, PIGL, CHAF1A, DHFR, NME4, RPL17-C18orf32, PRMT1, RPS18, RPL36AL, GADD45GIP1, RP11-137D19.1, RP13-228J13.6, POLD1, RPL37, RPS29, CFL1, RACK1, RPL24, GINS2,
RPS6, RPS12, RPL23AP17, NPM1, RPS24, RPL6, H2AX, CDC6, CDCA4, CENPV, CCN1, NACA, H2AC12, SOX3, HAUS1, ILF3, SRSF9, CCND1, RBM3, LRRC59, RPL12P38, PHB1, HMGB1P5, RPS28, ERH,
ANAPC11, ALPL, NCAPG2, CTD-2287O16.1, HES4, H2AC17, EIF3B, AC226119.4, SF3B4, APRT, RP11-53M11.5, MRPL51, RP11-621K7.1, TXNDC5, AC006386.1, AC012005.1, ATP5F1AP2, RNPS1, HNRNPUL1, PDCD5, FUS, RPL18A, RBM17, RPS3, CRABP2,
HINT1, RP11-302I18.1, RPLP0P2, PPP4C, TMED9, TXNDC17, H2AC20, NME1, JPT2, RPL37A, TIMM10, RPL27A, PRELID1, UBE2S, ADRM1, RPL29, VCP, CNN2, RPL31, DNAJC25-GNG10, GLO1, GJD3, HDGF, CENPH, H3-3A,
AC016739.2, SHC1, HES5, NOL7, COX5A, MCM5, RSL1D1, METRN, RP11-28B23.1, TPM3, RPS19, RP11-452G18.2, ACTN1, KPNB1, ITPR3, RPL5P29, BAX, LAPTM4B, RP5-1155K23.4, RPL39L, UQCRH, CYC1, AKIRIN1, KHSRP, RPL36A,
SNRPFP4, VARS1, NIBAN2, EIF3K, SDC1, UBL5, TIMM8B, YBX3, ATP5MC3, SLC39A14, PPP1CA, CCT5, CHCHD1, SRSF7, RPL23, TRMT112, MYDGF, OR10A3, DTX4, UHRF1, UBE2I, EIF3F, RPLP1, ROMO1, COA4,
RANP1, IGDCC3, COA6, AKR7A2, GCSH, HSPD1, RPS12P5, CTC-260F20.3, GATAD2A, TOMM6, SERF2, DYNC2I2, SNRPD3, NPPC, H1-4, GINS1, CSTB, CBX3, RAD23B, PSMD8, RECQL4, TCOF1, CAD, ANKRD1, H3C12
